Organism: Homo sapiens
Source: miEAA, GO Annotations indirect mature

microRNAs (245):
hsa-miR-1-3p, hsa-miR-1-5p, hsa-miR-101-3p, hsa-miR-101-5p, hsa-miR-106a-5p, hsa-miR-106b-5p, hsa-miR-107, hsa-miR-122-5p, hsa-miR-1224-3p, hsa-miR-1236-3p, hsa-miR-124-3p, hsa-miR-1252-3p, hsa-miR-125a-3p, hsa-miR-125a-5p, hsa-miR-125b-5p, hsa-miR-126-3p, hsa-miR-126-5p, hsa-miR-1266-3p, hsa-miR-1277-5p, hsa-miR-128-3p, hsa-miR-1293, hsa-miR-1304-3p, hsa-miR-130a-3p, hsa-miR-130b-3p, hsa-miR-133a-3p,
hsa-miR-134-5p, hsa-miR-140-5p, hsa-miR-141-5p, hsa-miR-145-5p, hsa-miR-147a, hsa-miR-150-5p, hsa-miR-151a-3p, hsa-miR-155-5p, hsa-miR-15a-5p, hsa-miR-15b-5p, hsa-miR-16-1-3p, hsa-miR-16-5p, hsa-miR-17-3p, hsa-miR-17-5p, hsa-miR-181a-5p, hsa-miR-185-5p, hsa-miR-186-3p, hsa-miR-186-5p, hsa-miR-18a-3p, hsa-miR-18a-5p, hsa-miR-18b-5p, hsa-miR-190a-3p, hsa-miR-192-3p, hsa-miR-195-5p, hsa-miR-198,
hsa-miR-199a-3p, hsa-miR-199a-5p, hsa-miR-19b-1-5p, hsa-miR-200b-3p, hsa-miR-200c-3p, hsa-miR-203a-3p, hsa-miR-205-3p, hsa-miR-205-5p, hsa-miR-206, hsa-miR-20a-5p, hsa-miR-20b-5p, hsa-miR-21-5p, hsa-miR-212-5p, hsa-miR-223-3p, hsa-miR-223-5p, hsa-miR-224-5p, hsa-miR-26b-5p, hsa-miR-296-5p, hsa-miR-297, hsa-miR-299-3p, hsa-miR-29a-3p, hsa-miR-29b-3p, hsa-miR-29c-3p, hsa-miR-301a-3p, hsa-miR-301b-3p,
hsa-miR-302a-3p, hsa-miR-302b-3p, hsa-miR-302c-3p, hsa-miR-302d-3p, hsa-miR-302e, hsa-miR-3074-5p, hsa-miR-31-3p, hsa-miR-3126-5p, hsa-miR-3135b, hsa-miR-3163, hsa-miR-320a-3p, hsa-miR-329-3p, hsa-miR-330-3p, hsa-miR-335-5p, hsa-miR-345-5p, hsa-miR-34a-5p, hsa-miR-34b-3p, hsa-miR-3609, hsa-miR-361-5p, hsa-miR-362-3p, hsa-miR-363-5p, hsa-miR-3646, hsa-miR-3652, hsa-miR-3662, hsa-miR-3666,
hsa-miR-367-5p, hsa-miR-369-3p, hsa-miR-372-3p, hsa-miR-373-3p, hsa-miR-374a-5p, hsa-miR-374b-3p, hsa-miR-374b-5p, hsa-miR-375-3p, hsa-miR-378a-3p, hsa-miR-383-5p, hsa-miR-384, hsa-miR-3924, hsa-miR-3941, hsa-miR-410-3p, hsa-miR-423-3p, hsa-miR-424-5p, hsa-miR-4263, hsa-miR-429, hsa-miR-4290, hsa-miR-4295, hsa-miR-4297, hsa-miR-4307, hsa-miR-4422, hsa-miR-4423-5p, hsa-miR-4430,
hsa-miR-4453, hsa-miR-4464, hsa-miR-4476, hsa-miR-4483, hsa-miR-4495, hsa-miR-4497, hsa-miR-451b, hsa-miR-4524a-5p, hsa-miR-4524b-5p, hsa-miR-4538, hsa-miR-454-3p, hsa-miR-466, hsa-miR-4672, hsa-miR-4719, hsa-miR-4731-5p, hsa-miR-4735-3p, hsa-miR-4735-5p, hsa-miR-4757-5p, hsa-miR-4763-5p, hsa-miR-4768-5p, hsa-miR-4776-3p, hsa-miR-4789-5p, hsa-miR-4796-3p, hsa-miR-4799-5p, hsa-miR-483-3p,
hsa-miR-485-3p, hsa-miR-495-3p, hsa-miR-497-5p, hsa-miR-5011-5p, hsa-miR-503-5p, hsa-miR-504-3p, hsa-miR-504-5p, hsa-miR-508-3p, hsa-miR-5089-5p, hsa-miR-509-3p, hsa-miR-511-3p, hsa-miR-512-3p, hsa-miR-5193, hsa-miR-519a-3p, hsa-miR-519b-3p, hsa-miR-519c-3p, hsa-miR-519d-3p, hsa-miR-520a-3p, hsa-miR-520b-3p, hsa-miR-520c-3p, hsa-miR-520d-3p, hsa-miR-520e-3p, hsa-miR-520g-3p, hsa-miR-520h, hsa-miR-526b-3p,
hsa-miR-548aa, hsa-miR-548ah-5p, hsa-miR-548ap-3p, hsa-miR-548as-3p, hsa-miR-548at-3p, hsa-miR-548ay-3p, hsa-miR-548t-3p, hsa-miR-5581-5p, hsa-miR-5589-5p, hsa-miR-567, hsa-miR-568, hsa-miR-5682, hsa-miR-5688, hsa-miR-5692a, hsa-miR-5692b, hsa-miR-5692c, hsa-miR-5694, hsa-miR-5695, hsa-miR-576-5p, hsa-miR-598-5p, hsa-miR-603, hsa-miR-615-3p, hsa-miR-617, hsa-miR-619-5p, hsa-miR-625-5p,
hsa-miR-640, hsa-miR-646, hsa-miR-6501-5p, hsa-miR-6506-5p, hsa-miR-6514-3p, hsa-miR-660-3p, hsa-miR-670-5p, hsa-miR-6744-3p, hsa-miR-6745, hsa-miR-6747-3p, hsa-miR-6748-5p, hsa-miR-6756-5p, hsa-miR-6759-5p, hsa-miR-6766-5p, hsa-miR-6769a-5p, hsa-miR-6769b-5p, hsa-miR-6778-3p, hsa-miR-6790-3p, hsa-miR-6793-5p, hsa-miR-6813-3p, hsa-miR-6821-3p, hsa-miR-6833-3p, hsa-miR-6835-3p, hsa-miR-6838-5p, hsa-miR-6870-3p,
hsa-miR-6871-3p, hsa-miR-6873-3p, hsa-miR-6873-5p, hsa-miR-6875-5p, hsa-miR-6876-5p, hsa-miR-6878-3p, hsa-miR-6894-3p, hsa-miR-7-1-3p, hsa-miR-7-2-3p, hsa-miR-7152-5p, hsa-miR-718, hsa-miR-744-3p, hsa-miR-765, hsa-miR-8485, hsa-miR-9-5p, hsa-miR-93-5p, hsa-miR-935, hsa-miR-942-3p, hsa-miR-942-5p, hsa-miR-95-5p

microRNA set: positive regulation of positive chemotaxis (GO:0050927)
